Organism: Homo sapiens
Source: ChEA3 tissue library, retina
Content: genes co-expressed with the factor in samples of this tissue

Co-expressed genes (300):
PLEKHG2, LL0XNC01-240C2.1, TMSB15B, PLCG1, GMIP, MYD88, CARHSP1, CTDSP2, MIDN, MED12, DYNLL1, ZMYM3, NONO, CHD3, PLXNA3, HMGB3, TGIF2, RTL6, UBE2V1, ZNF618, JADE3, APEX1, TOX2, ANKFY1, CTD-2583A14.11,
FAM171A1, XRN2, NIPSNAP1, MAGED4, LSS, KCNE5, SMARCD1, THBS3, NUP62, RPL10, PPP4R1, EFNB1, ANP32B, CTA-963H5.5, MGME1, TCF3, ARMCX6, ADCY6, SLC16A2, SRSF9, RNF24, CTA-246H3.11, TMSB10, CTNND1, AMOT,
EFNB3, JPT2, H2BW2, DGCR8, MAGED4B, VSIG10L, PHF23, ADAMTS10, UBAP2L, MCM3AP, LOC102724594, BRME1, TMSB4X, MICAL1, FGD1, SNRNP70, CNTROB, TOP3B, PIH1D1, PHF6, NRM, FBXL12, RBFOX2, C20orf96, FAM110A,
EIF3L, LLGL1, RAB31, HIRA, PLD2, MORC2, TAF15, RCN1, CACNB3, PITPNB, LSM14B, UBE2D2, TMSB15A, CHTF8, MCTS2, IFT52, DYNLT1, IPO5P1, UBA1, RP11-434D2.9, SMARCE1, PBX2, TRO, DOCK11, FUS,
HDHD5, AFAP1, MTCL2, ACTG1, RP11-673C5.1, DNMT3B, SPIN2B, LL0XNC01-116E7.1, GLI2, SNRPA, LPAR2, STK38, ERLEC1P1, PPP1R18, KHNYN, VAV2, NUDT11, PABPN1, ATF6B, GPR173, SARNP, RCC2, MOV10, MSL3, UBE2G1,
PPIL2, CMTM3, TRIM28, UBE2I, TRIM46, MRPL45, ASXL1, UBTF, EDC3, SUMO2, ATP11C, ZMIZ2, NFATC4, GPR161, LIG1, SF3B4, TUBB, HNRNPA1, ATOSB, PDPR, FAM32A, DNAAF3, NLGN2, TRAF4, SYNGAP1,
UBTD2, DKKL1, SH3PXD2B, CDK2AP1, CBY1, UBE2R2, STARD3, MAGED1, TRPC4AP, CSNK1E, CHKB, ZC4H2, SIN3B, TMEM198B, KPTN, CASP2, GANAB, BAHCC1, WRAP53, RPS4X, U2AF2, TRIOBP, ARHGEF40, CYTH2, PI4KAP2,
ZNF827, NCOA5, NEK9, QARS, LRRC3, RWDD2B, ZNF697, RGP1, MARCKSL1, AMER1, RP11-346E8.1, SLC7A3, DBN1, OGT, ADNP, TMEM39B, CIMIP1, STX16-NPEPL1, PPP4R1L, BANF1, C18orf54, ZNF561, USB1, SNX6, CPXM1,
CBX2, PCGF2, TGIF2-RAB5IF, PTPN9, TSPAN14, ZFP36L1, IST1, CDK4, EIF2AK1, HSBP1, PSMB2, RPL39, GAL3ST4, SNRPB2, BTG3, MTA3, NUTF2, NUMBL, XRCC6, RBM12, MAPK7, MSL1, ERAL1, OXSR1, RANBP10,
SRSF6, ERBB2, PI4KAP1, SH3BP1, HAUS5, MORF4L2, BCORL1, MACROH2A2, ZNF45, ODF2, STRADA, UBP1, CYFIP1, CPNE1, EEF1G, PARD6G, TMEM185A, RBBP9, SNRPD3, GJC1, MUM1, GLG1, SMC1A, NXT2, PATZ1,
MAP4K4, POU2F2, PSME3, RPL27, FBL, PGD, H3P16, CENPVL1, RP11-141O19.1, DLGAP4, KIAA0930, TMEM43, VAT1, FBXW8, HDX, PLPPR3, CTPS2, NRAS, ZDHHC8, RMI2, RTEL1, CCNL2, TGIF1, WDR6, LIMD2,
MAPRE1, JUP, FKBP1A, CENPT, DLST, SEPTIN2, ASIC1, RGS10, LDLR, SMARCAL1, PTPN12, EEF1A1, HGSNAT, HMGB3P24, JPT1, NME4, RAB40A, PSMA4, RRAGB, WASF1, SIX5, RBMX, NPPA, CDCA7L, FBN3

Transcription factor: TEAD2 (TEA domain transcription factor 2)
